# increased interleukin-6 secretion

Organism: Mus musculus
Source: Mouse Genome Informatics, Mammalian Phenotype annotations of single-gene genotypes

increase in the production or release of a cytokine that stimulates the growth and differentiation of B-cells and is also a growth factor for hybridomas and plasmacytomas, and is produced by many different cells including T-cells, monocytes and fibroblasts

Genes whose perturbation gives this phenotype (93):
- Acp1 (acid phosphatase 1, soluble): Acp1<tm1Lex>/Acp1<tm1Lex>
- Adora2b (adenosine A2b receptor): Adora2b<tm1Till>/Adora2b<tm1Till> PMID:17200408; Adora2b<tm1.1Msit>/Adora2b<tm1.1Msit> PMID:21242513
- Aire (autoimmune regulator): Aire<tm1Ptsn>/Aire<tm1Ptsn> PMID:21182094
- Alox8 (arachidonate 8-lipoxygenase): Alox8<tm1a(KOMP)Wtsi>/Alox8<tm1a(KOMP)Wtsi> PMID:31013822
- Apoe (apolipoprotein E): Apoe<tm3(APOE*4)Mae>/Apoe<tm3(APOE*4)Mae> PMID:14507923
- Arrb2 (arrestin, beta 2): Arrb2<tm1Rjl>/Arrb2<tm1Rjl> PMID:16378096
- Ash1l (ASH1 like histone lysine methyltransferase): Ash1l<Tn(pb-Act-RFP)1.AF0-180T25Zhu>/Ash1l<Tn(pb-Act-RFP)1.AF0-180T25Zhu> PMID:24012418
- Atg9a (autophagy related 9A): Atg9a<tm1Aki>/Atg9a<tm1Aki> PMID:19926846
- B3gnt2 (UDP-GlcNAc:betaGal beta-1,3-N-acetylglucosaminyltransferase 2): B3gnt2<Gt(OST237555)Lex>/B3gnt2<Gt(OST237555)Lex> PMID:17890318
- Bag4 (BCL2-associated athanogene 4): Bag4<tm1Yeh>/Bag4<tm1Yeh> PMID:12748303
- Cblb (Cbl proto-oncogene b): Cblb<tm1Wlan>/Cblb<tm1Wlan> PMID:17868870; Cblb<tm1Pngr>/Cblb<tm1Pngr> PMID:17868870
- Cd44 (CD44 antigen): Cd44<tm1Mak>/Cd44<tm1Mak> PMID:19901064
- Clec4d (C-type lectin domain family 4, member d): Clec4d<tm1.1Cfg>/Clec4d<tm1.1Cfg> PMID:23709686
- Clec4n (C-type lectin domain family 4, member n): Clec4n<tm1.2Mgne>/Clec4n<tm1.2Mgne> PMID:24343653
- Ddx46 (DEAD box helicase 46): Ddx46<em1Caox>/Ddx46<+> PMID:28846086
- Dmd (dystrophin, muscular dystrophy): Dmd<mdx>/Dmd<mdx> PMID:19451692; Dmd<mdx>/Y PMID:19451692
- Dpp3 (dipeptidylpeptidase 3): Dpp3<tm1d(EUCOMM)Hmgu>/Dpp3<tm1d(EUCOMM)Hmgu> PMID:31295380
- Dusp1 (dual specificity phosphatase 1): Dusp1<tm1Brv>/Dusp1<tm1Brv> PMID:16380512; Dusp1<tm1Brv>/Dusp1<tm1Brv> PMID:20483921
- Dusp4 (dual specificity phosphatase 4): Dusp4<tm1Plev>/Dusp4<tm1Plev> PMID:21085614
- Fam76b (family with sequence similarity 76, member B): Fam76b<Gt(IST14004H1)Tigm>/Fam76b<Gt(IST14004H1)Tigm> PMID:37643469
- Fos (Fos proto-oncogene, AP-1 transcription factor subunit): Fos<tm4.1Wag>/Fos<tm4.1Wag> PMID:21119595; Fos<tm5.1Wag>/Fos<tm5.1Wag> PMID:21119595
- Gnptab (N-acetylglucosamine-1-phosphate transferase, alpha and beta subunits): Gnptab<tm1Dkji>/Gnptab<tm1Dkji> PMID:26857995
- Gpr108 (G protein-coupled receptor 108): Gpr108<tm1.1Brs>/Gpr108<tm1.1Brs> PMID:30332431
- Grn (granulin): Grn<tm1.1Aidi>/Grn<tm1.1Aidi> PMID:20026663; Grn<tm1.1Far>/Grn<tm1.1Far> PMID:23041626
- Gstt2 (glutathione S-transferase, theta 2): Gstt2<em1Rmah>/Gstt2<em1Rmah> PMID:39201633
- Hspa1b (heat shock protein family A (Hsp70) member 1B): Hspa1b<tm1Clib>/Hspa1b<tm1Clib> PMID:12049720
- Hspb1 (heat shock protein family B (small) member 1): Hspb1<tm1.1Jdn>/Hspb1<tm1.1Jdn> PMID:24143227
- Ido1 (indoleamine 2,3-dioxygenase 1): Ido1<tm1Alm>/Ido1<tm1Alm> PMID:24402311
- Ifngr1 (interferon gamma receptor 1): Ifngr1<tm1Agt>/Ifngr1<tm1Agt> PMID:15902435
- Ikbkg (inhibitor of kappaB kinase gamma): Ikbkg<tm1Mak>/Y PMID:10766741
- Il12rb2 (interleukin 12 receptor, beta 2): Il12rb2<tm1Jm>/Il12rb2<tm1Jm> PMID:16081683
- Il17b (interleukin 17B): Il17b<Gt(371C12)Cmhd>/Il17b<Gt(371C12)Cmhd> PMID:25888259
- Il17ra (interleukin 17 receptor A): Il17ra<tm1.2Kurs>/Il17ra<tm1.2Kurs> PMID:22951726
- Il19 (interleukin 19): Il19<tm2Vlcg>/Il19<tm2Vlcg> PMID:25794104
- Il6st (interleukin 6 signal transducer): Il6st<tm1Ern>/Il6st<tm1Ern> PMID:21148800
- Ing4 (inhibitor of growth family, member 4): Ing4<Gt(XG370)Byg>/Ing4<Gt(XG370)Byg> PMID:20534538
- Irak3 (interleukin-1 receptor-associated kinase 3): Irak3<tm1Flv>/Irak3<tm1Flv> PMID:12150927
- Lep (leptin): Lep<ob>/Lep<ob> PMID:17023554
- Lepr (leptin receptor): Lepr<db>/Lepr<db> PMID:17023554
- Lgals3 (lectin, galactose binding, soluble 3): Lgals3<tm1Poi>/Lgals3<tm1Poi> PMID:18202191
- Map4k1 (mitogen-activated protein kinase kinase kinase kinase 1): Map4k1<tm1Ssaw>/Map4k1<tm1Ssaw> PMID:19414772
- Marchf2 (membrane associated ring-CH-type finger 2): Marchf2<em1Cnu>/Marchf2<em1Cnu> PMID:32935379
- Mbtps1 (membrane-bound transcription factor peptidase, site 1): Mbtps1<wrt>/Mbtps1<wrt> PMID:19202076
- Mir146 (microRNA 146): Mir146<tm1.1Bal>/Mir146<tm1.1Bal> PMID:21555486; Mir146<tm2.1Bal>/Mir146<tm2.1Bal> PMID:21555486
- Mmp28 (matrix metallopeptidase 28 (epilysin)): Mmp28<tm1Mani>/Mmp28<tm1Mani> PMID:19265166
- Mog (myelin oligodendrocyte glycoprotein): Mog<tm1Reid>/Mog<tm1Reid> PMID:14624757
- N4bp1 (NEDD4 binding protein 1): N4bp1<tm1.2Vmd>/N4bp1<tm1.2Vmd> PMID:32971525
- Nckap1l (NCK associated protein 1 like): Nckap1l<m1Iri>/Nckap1l<m1Iri> PMID:19015308
- Ncoa3 (nuclear receptor coactivator 3): Ncoa3<tm1Jxu>/Ncoa3<tm1Jxu> PMID:17349961
- Nfkbid (nuclear factor of kappa light polypeptide gene enhancer in B cells inhibitor, delta): Nfkbid<tm1Ktak>/Nfkbid<tm1Ktak> PMID:16413922
- Nlrx1 (NLR family member X1): Nlrx1<tm1Jpyt>/Nlrx1<tm1Jpyt> PMID:21703540
- Notch2 (notch 2): Notch2<tm1.1Hhtg>/Notch2<+> PMID:28856714
- Pbk (PDZ binding kinase): Pbk<tm1Zgdo>/Pbk<tm1Zgdo> PMID:21715333
- Pglyrp1 (peptidoglycan recognition protein 1): Pglyrp1<tm1Rdz>/Pglyrp1<tm1Rdz> PMID:20709292
- Pglyrp2 (peptidoglycan recognition protein 2): Pglyrp2<tm1Rdz>/Pglyrp2<tm1Rdz> PMID:20709292
- Pglyrp3 (peptidoglycan recognition protein 3): Pglyrp3<tm1Rdz>/Pglyrp3<tm1Rdz> PMID:20709292
- Pglyrp4 (peptidoglycan recognition protein 4): Pglyrp4<tm1Rdz>/Pglyrp4<tm1Rdz> PMID:20709292
- Pik3cg (phosphatidylinositol-4,5-bisphosphate 3-kinase catalytic subunit gamma): Pik3cg<tm2Ehi>/Pik3cg<tm2Ehi> PMID:17720808
- Pld3 (phospholipase D family member 3): Pld3<em1Nemz>/Pld3<em1Nemz> PMID:30111894
- Pomc (pro-opiomelanocortin-alpha): Pomc<tm1Low>/Pomc<tm1Low> PMID:12458044
- Ppargc1a (peroxisome proliferative activated receptor, gamma, coactivator 1 alpha): Ppargc1a<tm1Brsp>/Ppargc1a<tm1Brsp> PMID:17932564
- Prdx5 (peroxiredoxin 5): Prdx5<tm1.1(KOMP)Vlcg>/Prdx5<tm1.1(KOMP)Vlcg> PMID:30044981
- Prkcd (protein kinase C, delta): Prkcd<tm1Kin>/Prkcd<tm1Kin> PMID:11976687
- Rabgef1 (RAB guanine nucleotide exchange factor (GEF) 1): Rabgef1<tm1Glli>/Rabgef1<tm1Glli> PMID:15235600; Rabgef1<tm2Glli>/Rabgef1<tm2Glli> PMID:15235600
- Rhbdd1 (rhomboid domain containing 1): Rhbdd1<tm1.1Mfm>/Rhbdd1<tm1.1Mfm> PMID:38453906
- Rhbdd3 (rhomboid domain containing 3): Rhbdd3<tm1Caox>/Rhbdd3<tm1Caox> PMID:23610400
- Rnf122 (ring finger protein 122): Rnf122<em1Caox>/Rnf122<em1Caox> PMID:27506794
- Sigirr (single immunoglobulin and toll-interleukin 1 receptor (TIR) domain): Sigirr<tm1Mant>/Sigirr<tm1Mant> PMID:14993616
- Slc37a2 (solute carrier family 37 (glycerol-3-phosphate transporter), member 2): Slc37a2<tm1Dgen>/Slc37a2<tm1Dgen> PMID:32428862
- Slpi (secretory leukocyte peptidase inhibitor): Slpi<tm1Nkw>/Slpi<tm1Nkw> PMID:12615907
- Smcr8 (Smith-Magenis syndrome chromosome region, candidate 8 homolog (human)): Smcr8<em2Btlr>/Smcr8<em2Btlr> PMID:30442666; Smcr8<em1Btlr>/Smcr8<em1Btlr> PMID:30442666
- Socs4 (suppressor of cytokine signaling 4): Socs4<m1Nch>/Socs4<m1Nch> PMID:24809749
- Sod1 (superoxide dismutase 1, soluble): Sod1<tm1Leb>/Sod1<tm1Leb> PMID:25036096
- Spink7 (serine peptidase inhibitor, Kazal type 7 (putative)): Spink7<em1Cya>/Spink7<em1Cya> PMID:33722746
- Stk38 (serine/threonine kinase 38): Stk38<tm1Xen>/Stk38<tm1Xen> PMID:25981615
- Tank (TRAF family member-associated Nf-kappa B activator): Tank<tm1Aki>/Tank<tm1Aki> PMID:19668221
- Tbk1 (TANK-binding kinase 1): Tbk1<tm1.1Lex>/Tbk1<tm1.1Lex> PMID:20651301
- Tlr8 (toll-like receptor 8): Tlr8<tm1Vlcg>/Tlr8<tm1Vlcg> PMID:20811154
- Tmem106a (transmembrane protein 106A): Tmem106a<em1Cheyy>/Tmem106a<em1Cheyy> PMID:33006758
- Tnfaip8 (tumor necrosis factor, alpha-induced protein 8): Tnfaip8<Gt(IST13629C1)Tigm>/Tnfaip8<Gt(IST13629C1)Tigm> PMID:25948814
- Tnfaip8l2 (tumor necrosis factor, alpha-induced protein 8-like 2): Tnfaip8l2<tm1Yhcn>/Tnfaip8l2<tm1Yhcn> PMID:18455983
- Tnfrsf1a (tumor necrosis factor receptor superfamily, member 1a): Tnfrsf1a<tm2.1Rsie>/Tnfrsf1a<+> PMID:20457915; Tnfrsf1a<tm1Rsie>/Tnfrsf1a<+> PMID:20457915
- Tnip1 (TNFAIP3 interacting protein 1): Tnip1<tm1.1Pcoh>/Tnip1<tm1.1Pcoh> PMID:21606507
- Trafd1 (TRAF type zinc finger domain containing 1): Trafd1<tm1Ayos>/Trafd1<tm1Ayos> PMID:18849341
- Trim8 (tripartite motif-containing 8): Trim8<tm1Hbsh>/Trim8<tm1Hbsh> PMID:28747347
- Trpv1 (transient receptor potential cation channel, subfamily V, member 1): Trpv1<tm1Jul>/Trpv1<tm1Jul> PMID:19794112
- Tyrobp (TYRO protein tyrosine kinase binding protein): Tyrobp<tm1Ttk>/Tyrobp<tm1Ttk> PMID:21727189
- Usp13 (ubiquitin specific peptidase 13 (isopeptidase T-3)): Usp13<em1Nmw>/Usp13<em1Nmw> PMID:31204278
- Usp18 (ubiquitin specific peptidase 18): Usp18<ity9>/Usp18<ity9> PMID:20693420
- Usp25 (ubiquitin specific peptidase 25): Usp25<Gt(RRS805)Byg>/Usp25<Gt(RRS805)Byg> PMID:23042150
- Usp49 (ubiquitin specific peptidase 49): Usp49<em1Gpt>/Usp49<em1Gpt> PMID:30943264
- Zc3h12a (zinc finger CCCH type containing 12A): Zc3h12a<tm1Aki>/Zc3h12a<tm1Aki> PMID:19322177; Zc3h12a<tm1Fum>/Zc3h12a<tm1Fum> PMID:21115689
- Zc3h12d (zinc finger CCCH type containing 12D): Zc3h12d<tm1Tom>/Zc3h12d<tm1Tom> PMID:24415781

Identifier: MP:0008705
Synonyms: increased B cell stimulatory factor-2 secretion; increased B-cell differentiation factor secretion; increased B-cell differentiation factor-2 secretion; increased B-cell stimulatory factor 2 secretion; increased B-cell stimulatory factor-2 secretion; increased BSF-2 secretion
Parent terms: is a abnormal interleukin-6 secretion
